negative regulation of ATP metabolic process
Homo sapiens, Gene Ontology annotations

Any process that stops, prevents or reduces the frequency, rate or extent of ATP metabolic process.

Identifier: GO:1903579
Synonyms: down regulation of ATP metabolic process; down regulation of ATP metabolism; down-regulation of ATP metabolic process; down-regulation of ATP metabolism; downregulation of ATP metabolic process; downregulation of ATP metabolism
Parent terms: is a negative regulation of purine nucleotide metabolic process; is a regulation of ATP metabolic process
Regulates: negatively regulates ATP metabolic process
Child terms with annotated genes: negative regulation of glycolytic process (16); negative regulation of ATP biosynthetic process (5)
Aspect: biological process
Evidence codes: IEA electronic annotation; IMP mutant phenotype

Genes annotated directly (2):
- FIS1 (fission, mitochondrial 1): involved in, IMP (occurs in endothelial cell) PMID:32521232
- TSPO (translocator protein): involved in, IEA

Further genes annotated to more specific terms (21):
TRIM63, PFKFB1, PARP1, STING1, FBP1, NUPR1, CBFA2T3, H19, TIGAR, SIRT6, PRKACA, PPARA, HDAC4, PID1, GIT1, NCOR1, ACTN3, ATP5IF1, PPP2CA, MIR675, FLCN
